GO term: positive regulation of epithelial to mesenchymal transition
Species: Homo sapiens
Database: Gene Ontology annotations
Description: Any process that increases the rate, frequency, or extent of epithelial to mesenchymal transition. Epithelial to mesenchymal transition is where an epithelial cell loses apical/basolateral polarity, severs intercellular adhesive junctions, degrades basement membrane components and becomes a migratory mesenchymal cell.
Identifier: GO:0010718
Parent terms: is a regulation of epithelial to mesenchymal transition; is a positive regulation of cell differentiation; is a positive regulation of multicellular organismal process
Regulates: positively regulates epithelial to mesenchymal transition
Child terms with annotated genes: positive regulation of cardiac epithelial to mesenchymal transition (9)
Aspect: biological process
Evidence codes: IBA biological aspect of ancestor; IDA direct assay; IEA electronic annotation; IGI genetic interaction; IMP mutant phenotype; ISS sequence or structural similarity; NAS non-traceable author statement; TAS traceable author statement

Genes annotated directly (49):
- SDCBP (syndecan binding protein): involved in, IMP PMID:25893292
- PDPN (podoplanin): involved in, IMP PMID:17046996; IMP PMID:21376833
- BCL9L (BCL9 like): involved in, IMP PMID:19328798
- FOXM1 (forkhead box M1): involved in, IMP PMID:27399334
- SMAD3 (SMAD family member 3): involved in, IMP PMID:18505915; IDA PMID:21307346
- DAB2 (DAB adaptor protein 2): involved in, IDA PMID:15734730; IBA
- MIR519D (microRNA 519d): acts upstream of, IDA PMID:29093007
- SNAI1 (snail family transcriptional repressor 1): involved in, TAS PMID:17072303; IMP PMID:20018240; IMP PMID:23288509; ISS; 1 more
- LRG1 (leucine rich alpha-2-glycoprotein 1): involved in, IDA PMID:32887674
- TGFB1 (transforming growth factor beta 1): involved in, IDA PMID:17999987; IDA PMID:18505915; NAS PMID:21319131; IMP PMID:21490602; 1 more
- GCNT2 (glucosaminyl (N-acetyl) transferase 2 (I blood group)): involved in, IMP PMID:21750175
- MDK (midkine): involved in, IMP PMID:18469519
- RGCC (regulator of cell cycle): acts upstream of, IMP PMID:19158077 | involved in, IDA PMID:21307346
- SMAD2 (SMAD family member 2): involved in, ISS; IEA
- FERMT2 (FERM domain containing kindlin 2): involved in, IDA PMID:24226523
- IL6 (interleukin 6): involved in, IDA PMID:25916550
- TGFB3 (transforming growth factor beta 3): involved in, IDA PMID:18505915; IDA (occurs in epicardium) PMID:18718461; ISS
- OLFM1 (olfactomedin 1): involved in, ISS
- MIR222 (microRNA 222): involved in, IGI with RNAcentral:URS0000170CF4_9606 PMID:21673316
- TIAM1 (TIAM Rac1 associated GEF 1): involved in, NAS PMID:17086355
- MTOR (mechanistic target of rapamycin kinase): involved in, IMP (part of cellular response to electrical stimulus) PMID:27919618
- GLIPR2 (GLI pathogenesis related 2): involved in, IDA (occurs in epithelial cell of proximal tubule) PMID:23516513; IBA
- CRB2 (crumbs cell polarity complex component 2): involved in, ISS (occurs in primitive streak); ISS; IEA
- TGFBR2 (transforming growth factor beta receptor 2): involved in, IDA (occurs in kidney cell) PMID:26459119
- CTNNB1 (catenin beta 1): acts upstream of or within, IGI with SDHAF2 PMID:23983127 | involved in, IMP PMID:17072303
- TGFB1I1 (transforming growth factor beta 1 induced transcript 1): involved in, IMP PMID:18762808
- BAMBI (BMP and activin membrane bound inhibitor): involved in, IMP PMID:19328798
- ZNF703 (zinc finger protein 703): involved in, ISS; IEA
- WWTR1 (WW domain containing transcription regulator 1): involved in, IDA PMID:18227151
- PTK2 (protein tyrosine kinase 2): involved in, IGI with RNAcentral:URS000060A1F4_9606 PMID:26944318
- MIR21 (microRNA 21): involved in, IDA (part of response to transforming growth factor beta) PMID:24887517
- AXIN2 (axin 2): involved in, IMP PMID:17072303
- ADAM8 (ADAM metallopeptidase domain 8): involved in, ISS
- FOXC1 (forkhead box C1): involved in, IMP PMID:22991501
- TWIST1 (twist family bHLH transcription factor 1): involved in, IMP PMID:18297062; IEA
- COL1A1 (collagen type I alpha 1 chain): involved in, IDA PMID:20018240
- AGT (angiotensinogen): involved in, ISS
- SMAD4 (SMAD family member 4): involved in, ISS; IEA
- TGFBR1 (transforming growth factor beta receptor 1): involved in, ISS (occurs in epicardium); IEA
- IL1B (interleukin 1 beta): involved in, IDA PMID:25204733
- TCF7L2 (transcription factor 7 like 2): involved in, IMP PMID:17072303
- BMP2 (bone morphogenetic protein 2): involved in, IDA PMID:20890042
- MIR221 (microRNA 221): involved in, IGI with RNAcentral:URS00002C6949_9606 PMID:21673316
- ALX1 (ALX homeobox 1): involved in, IMP PMID:23288509
- LEF1 (lymphoid enhancer binding factor 1): involved in, IMP PMID:20018240
- TGFB2 (transforming growth factor beta 2): involved in, IDA PMID:17999987; IDA PMID:18505915
- KDM1A (lysine demethylase 1A): involved in, IDA PMID:27292636
- EZH2 (enhancer of zeste 2 polycomb repressive complex 2 subunit): involved in, IDA PMID:20154697
- LOXL2 (lysyl oxidase like 2): involved in, IMP PMID:24239292

Genes annotated directly: involved in, IEA (5):
BMP7, ISL1, NOTCH1, BMP4, TBX20

Further genes annotated to more specific terms (4):
- ENG (endoglin)
- EMP2 (epithelial membrane protein 2)
- JAG1 (jagged canonical Notch ligand 1)
- ACVR1 (activin A receptor type 1)
